Organism: Homo sapiens
Source: miEAA, miRTarBase mature

microRNAs (81):
hsa-miR-4435, hsa-miR-6499-3p, hsa-miR-3922-3p, hsa-miR-3941, hsa-miR-5698, hsa-miR-183-5p, hsa-miR-548s, hsa-miR-6879-3p, hsa-miR-6805-3p, hsa-miR-4789-5p, hsa-miR-4705, hsa-miR-6867-5p, hsa-miR-500b-3p, hsa-miR-1279, hsa-miR-6790-3p, hsa-miR-6803-5p, hsa-miR-329-3p, hsa-miR-5691, hsa-miR-3650, hsa-miR-374a-5p, hsa-miR-197-3p, hsa-miR-3184-3p, hsa-miR-3187-3p, hsa-miR-4455, hsa-miR-215-5p,
hsa-miR-122-5p, hsa-miR-32-5p, hsa-miR-378a-5p, hsa-miR-377-5p, hsa-miR-3194-3p, hsa-miR-324-5p, hsa-miR-3190-5p, hsa-miR-511-3p, hsa-miR-143-5p, hsa-miR-92a-3p, hsa-miR-6807-5p, hsa-miR-6752-5p, hsa-miR-6088, hsa-miR-6773-3p, hsa-miR-924, hsa-miR-504-3p, hsa-miR-4755-3p, hsa-miR-3126-3p, hsa-miR-588, hsa-miR-190a-3p, hsa-miR-92b-3p, hsa-miR-3664-5p, hsa-miR-4770, hsa-miR-6835-5p, hsa-miR-143-3p,
hsa-miR-3976, hsa-miR-431-5p, hsa-miR-4430, hsa-miR-4733-3p, hsa-miR-4797-5p, hsa-miR-192-5p, hsa-miR-124-3p, hsa-miR-6794-3p, hsa-miR-655-5p, hsa-miR-223-5p, hsa-miR-6747-5p, hsa-miR-5011-5p, hsa-miR-4735-5p, hsa-miR-3135b, hsa-miR-5197-5p, hsa-miR-574-5p, hsa-miR-1304-3p, hsa-miR-6842-5p, hsa-miR-8485, hsa-miR-215-3p, hsa-miR-6751-5p, hsa-miR-603, hsa-miR-7110-5p, hsa-miR-4639-3p, hsa-miR-3176,
hsa-miR-362-3p, hsa-miR-1911-3p, hsa-miR-6821-3p, hsa-miR-5007-5p, hsa-miR-6086, hsa-miR-3652

microRNA set: DBT
